progressive external ophthalmoplegia with mitochondrial DNA deletions, autosomal dominant 1
Homo sapiens, GenCC gene-disease validity submissions

Identifier: MONDO:0024528

Genes (1):
- POLG (DNA polymerase gamma, catalytic subunit): definitive (autosomal dominant, Ambry Genetics); strong (autosomal dominant, Labcorp Genetics (formerly Invitae)) PMID:11431686 PMID:12210792; definitive (autosomal dominant, G2P); strong (autosomal dominant, PanelApp Australia) PMID:30451971
